Organism: Mus musculus
Source: MSigDB 2026.2.Mm, Mammalian Phenotype Ontology

Members (8):
Pax2, Pax8, Emx2, Kiss1r, Gata2, Nhlh2, Wnt9b, Ar

Gene list: MP_ABSENT_EPIDIDYMIS
absence of the elongated structure connected to the posterior surface of the testis, consisting of the head, body, and tail, which turns sharply on itself to become the ductus deferens (vas deferens)
Exact source: MP:0004727
